Therapeutic Target Database, clinical trial target

Drugs by highest clinical status
Phase 2: EPI 589 (modulator)


Target: Quinone reductase (NQO)
